Lacrimoauriculodentodigital syndrome
Homo sapiens, Orphanet rare diseases and associated genes

A rare, genetic, multiple congenital anomalies/dysmorphic syndrome characterized by hypoplasia, aplasia or atresia of the lacrimal system, anomalies of the ears with sensorineural or mixed hearing loss, hypoplasia, aplasia or atresia of the salivary glands, dental anomalies, and digital malformations. Patients present obstruction of the nasal lacrimal ducts that can lead to epiphora, and chronic conjunctivitis due to alacrimia. Aplasia or hypoplasia of the salivary glands lead to dry mouth and early onset of severe dental caries. Dental features include late tooth eruption, small and peg-shaped lateral maxillary incisors and mild enamel dysplasia. The digital features are variable and include fifth finger clinodactyly, duplication of the distal phalanx of the thumb, triphalangeal thumb, and/or syndactyly. Unilateral radial aplasia and radial-ulnar synostosis have also been reported in association.

Identifier: ORPHA:2363
Parent terms: is a Syndrome with limb duplication, polydactyly, syndactyly, and/or hyperphalangy; is a EEC syndrome and related disorders; is a Malformation syndrome with odontal and/or periodontal component; is a Nose and cavum anomaly; is a Multiple congenital anomalies/dysmorphic syndrome without intellectual disability; is a Genetic multiple congenital anomalies/dysmorphic syndrome without intellectual disability; is a Genetic malformation syndrome with odontal and/or periodontal component; is a Genetic nose and cavum anomaly

Associated genes (3):
- FGF10 (fibroblast growth factor 10): disease-causing germline mutation(s), PMID:16630169
- FGFR2 (fibroblast growth factor receptor 2): disease-causing germline mutation(s), PMID:16501574
- FGFR3 (fibroblast growth factor receptor 3): disease-causing germline mutation(s), PMID:16501574
